# KEGG_MEDICUS_REFERENCE_FIND_ME_SIGNAL_NUCLEOTIDE

Organism: Homo sapiens
Source: MSigDB 2026.2.Hs, KEGG MEDICUS pathways

Pathway Definition from KEGG: CASP3,CASP7 -> PANX1 -- (ATP,UTP,ADP,UDP) -> P2Y. Find-me signal (nucleotide). Pathway ID: N01747. Pathway type: Reference. Pathway class: nt06535 Efferocytosis.

Members (6):
P2RY2, PANX1, CASP7, P2RY12, CASP3, P2RY6

Exact source: N01747
